# MSX1 (msh homeobox 1)

Organism: Homo sapiens
Source: ChEA3 tissue library, colon
Content: genes co-expressed with the factor in samples of this tissue

Co-expressed genes (300):
KREMEN2 ICAM5 GJA3 PRRT4 ADRA2C H2AX MAD2L2 FBXL16 CILP2 KLF14 DMKN PIMREG UBE2S HOXB8 CDT1 AURKB CST6 RTN4RL2 SLC4A3 PABIR2 MCM7 GABRD MOSPD1 DNAAF3 HOXC9
KLHL17 CTU2 NUP188 ZIC2 POMGNT2 GEMIN4 RECQL4 STMN3 CDC20 NXPH4 C19orf81 TYMS DNAAF5 BYSL STIP1 TP73 RBP1 ELAC2 NPW CGB7 BOP1 POLD1 RUVBL2 NPM2 AMH
NKX2-8 ETV5 KCNH3 EIF5A PRR20C ISYNA1 FOXC1 PRR20A PRR20B PRR20D PRR20E RAC3 CSAG3 TNNT1 MYEOV IRX4 TNNI3 FANCG NOC2L FOXD1 LARGE2 OTX1 PKN3 NPM3 CRLF1
C2CD4C FEN1 NAT14 KRT5 CDCA4 GTSF1 UNC5A TMEM201 SAE1 ACOT7 USP39 NMU ACTR5 HASPIN GPAT2 KRT71 SHISA8 KRTAP2-3 TWNK NSMF CDCA5 CCT7 PRMT1 ESPL1 ALYREF
RP11-216M21.4 ALOX12B CENPO KIF4A B4GALNT1 FOSL1 NXN NME1 MCM6 GTSE1 TSSK5P MRGBP EPOP GAL BUD23 TRIM28 THOP1 RRP9 RTBDN CDCA8 CHPF TGFBR3L BIRC5 SRRM3 EGR4
PTH2 SPINDOC PRR18 GINS2 DBN1 ZIC5 INCENP UHRF1 KCNQ2 KIF2C SLC3A2 ANKRD63 CD164L2 FGF18 ABCF2 GPC1 PLK1 CDK2 TUBG1 MCM2 SLC22A31 AIF1L RPA1 FBXO5 COL9A3
TMEM52 PDAP1 LMNB2 LHX2 TMEM147 POC1A BUB1 MAGEB17 ATAD3A CHD5 PLEKHN1 CBARP NT5C3B PRMT5 MAPK12 PHF13 CPNE7 KPNA2 MAGEF1 POP7 DDN MAGEB2 MAGEA2 MCM4 CAMK2N2
MRM2 TEDC2 PBK TK1 GPS1 CAD NSUN5 NAT16 PKMYT1 DHX30 CBX2 PPP2R2C CBX8 GRWD1 DHX33 CADM4 TRMT112 SYT3 WDR54 CCDC137 CCT4 UTP4 CTB-60B18.10 RP1-85D24.1 NCAPD2
NAB2 QSOX2 NUP93 KHSRPP1 M1AP RNF208 WNT16 SLC4A11 GTF2H4 NCAPG WNT6 GCSH FTSJ1 LRP3 WNT3A PSMD11 KRT23 TCOF1 PDP1 ASIC1 KIF18B IGSF9B PTBP1 RFC2 PUF60
PARP1 SH2D5 SNRPB PRR7 ERCC2 NCAPH INPP5E STMN1 DBF4 CDH24 SSRP1 SLC48A1 GAD1 NOP2 C1QBP THOC3 TRAP1 NANOS1 METRN TBCD CCT8 KIF20A MALSU1 FAM171A2 PMPCA
WDR62 NCAPG2 PIERCE1 FDXR PWP2 RAD23B ANLN ERH CDK4 AMOTL2 LHB ARID3C WRAP73 TRIP6 EXOSC9 HGS HBE1 FBXO41 MYBBP1A KCNJ12 EME1 PPME1 USP5 MCM3 GTPBP3
ZNF579 BCL2L12 PNPLA5 CCT6A USP11 TOMM40 MIS18A DNMT1 MRTO4 TMEM151A ADSL GPR3 PSMA7 SNAPC4 ERCC6L KHDC1L MCM5 SCRN1 GABRQ CTXN1 PSMD3 TUBA1B ZNF503 MRPS2 DUSP9
